Organism: Mus musculus
Source: miEAA, miRTarBase mature

microRNAs (2):
mmu-miR-223-3p, mmu-miR-181a-5p

microRNA set: Eml6
